# UQCR10

Organism: Homo sapiens
Source: miEAA, NPInter mature

microRNAs (26):
- hsa-miR-1237-3p
- hsa-miR-1285-3p
- hsa-miR-140-3p
- hsa-miR-1911-3p
- hsa-miR-2117
- hsa-miR-218-1-3p
- hsa-miR-221-3p
- hsa-miR-24-2-5p
- hsa-miR-3116
- hsa-miR-3176
- hsa-miR-326
- hsa-miR-330-3p
- hsa-miR-339-5p
- hsa-miR-363-3p
- hsa-miR-4267
- hsa-miR-4273
- hsa-miR-4314
- hsa-miR-432-3p
- hsa-miR-492
- hsa-miR-498-5p
- hsa-miR-606
- hsa-miR-612
- hsa-miR-631
- hsa-miR-636
- hsa-miR-766-3p
- hsa-miR-942-5p
